Disease: Potocki-Lupski syndrome
Species: Homo sapiens
Database: Alliance of Genome Resources disease annotations
Description: A chromosomal duplication syndrome characterized by hypotonia, failure to thrive, mental retardation, pervasive developmental disorders and congenital anomalies that has material basis in contiguous gene syndrome caused by duplication of chromosome 17p11.2.
Identifier: DOID:0060853
Synonyms: 17p11.2 microduplication syndrome; chromosome 17p11.2 duplication syndrome; chromosome 17, trisomy 17p11 2; duplication 17p11.2 syndrome; duplication 17p11 2; Potocki-Lupski syndrome (dup(17)(p11.2p11.2))
Parent terms: is a Trisomy; is a Multiple Abnormalities
Evidence codes: IEA electronic annotation

Associated genes (1):
- RAI1 (retinoic acid induced 1): implicated via orthology, IEA based on Rai1 (Mmu)
